Organism: Bos taurus
Source: Gene Ontology annotations
Aspect: biological process
Evidence codes: IBA biological aspect of ancestor; IDA direct assay; IEA electronic annotation; IMP mutant phenotype; ISS sequence or structural similarity

Genes annotated directly (14):
- ANXA1 (annexin A1): involved in, IEA; ISS
- BCL6 (BCL6 transcription repressor): involved in, ISS PMID:15860730
- DMTN (dematin actin binding protein): involved in, ISS; IEA
- PDLIM4 (PDZ and LIM domain 4): involved in, ISS; IBA; IEA
- PHACTR4 (phosphatase and actin regulator 4): involved in, ISS; IBA
- PLEK (pleckstrin): involved in, IBA; IEA
- RHOA (ras homolog family member A): involved in, ISS; IEA
- ROCK1 (Rho associated coiled-coil containing protein kinase 1): involved in, IMP (occurs in oocyte) PMID:26175189; IEA
- ROCK2 (Rho associated coiled-coil containing protein kinase 2): involved in, IEA; ISS
- S1PR1 (sphingosine-1-phosphate receptor 1): involved in, ISS; IEA
- SFRP1 (secreted frizzled related protein 1): acts upstream of or within, IDA PMID:18156211
- SPTA1 (spectrin alpha, erythrocytic 1): involved in, IBA; IEA
- SSH1 (slingshot protein phosphatase 1): involved in, IBA; IEA
- WASF1 (WASP family member 1): involved in, IEA; ISS; IBA

Genes annotated directly: involved in, IEA (73):
- A0ABI0P1R2
- ABL1 (ABL proto-oncogene 1, non-receptor tyrosine kinase)
- ABRA (actin binding Rho activating protein)
- ADD2 (adducin 2)
- AVIL (advillin)
- BRSK2 (BR serine/threonine kinase 2)
- CDC42EP2 (CDC42 effector protein 2)
- CLDN19 (claudin 19)
- CLDN3 (claudin 3)
- CORO1A (coronin 1A)
- CORO1B (coronin 1B)
- CORO7 (coronin 7)
- DAAM1 (dishevelled associated activator of morphogenesis 1)
- DAAM2 (dishevelled associated activator of morphogenesis 2)
- DIAPH1 (diaphanous related formin 1)
- DIAPH2 (diaphanous related formin 2)
- DIAPH3 (diaphanous related formin 3)
- DOCK2 (dedicator of cytokinesis 2)
- E1BHJ0
- FARP2 (FERM, ARH/RhoGEF and pleckstrin domain protein 2)
- FER (FER tyrosine kinase)
- FGD1 (FYVE, RhoGEF and PH domain containing 1)
- FGF10 (fibroblast growth factor 10)
- FGF7 (fibroblast growth factor 7)
- FHDC1 (FH2 domain containing 1)
- FHOD1 (formin homology 2 domain containing 1)
- FHOD3 (formin homology 2 domain containing 3)
- FLNB (filamin B)
- FLNC (filamin C)
- FMN1 (formin 1)
- FMNL1 (formin like 1)
- FMNL2 (formin like 2)
- FMNL3 (formin like 3)
- FOXJ1 (forkhead box J1)
- GAS2L3 (growth arrest specific 2 like 3)
- GRID2IP (Grid2 interacting protein)
- GSN (gelsolin)
- HMCN1 (hemicentin 1)
- INF2 (inverted formin 2)
- INSRR (insulin receptor related receptor)
- KANK1 (KN motif and ankyrin repeat domains 1)
- LOC614741 (formin-2)
- MKLN1 (muskelin 1)
- MRTFA (myocardin related transcription factor A)
- MYH10 (myosin heavy chain 10)
- MYH9 (myosin heavy chain 9)
- NF2 (NF2, moesin-ezrin-radixin like (MERLIN) tumor suppressor)
- NUAK2 (NUAK family kinase 2)
- PACSIN2 (protein kinase C and casein kinase substrate in neurons 2)
- PARVB (parvin beta)
- PDCL3 (phosducin like 3)
- PFN1 (profilin 1)
- PFN2 (profilin 2)
- PFN3 (profilin 3)
- PHPT1 (phosphohistidine phosphatase 1)
- PIK3CA (phosphatidylinositol-4,5-bisphosphate 3-kinase catalytic subunit alpha)
- PIP5K1A (phosphatidylinositol-4-phosphate 5-kinase type 1 alpha)
- PLEK2 (pleckstrin 2)
- PTPN1 (protein tyrosine phosphatase non-receptor type 1)
- RAP2A (RAP2A, member of RAS oncogene family)
- RHOJ (ras homolog family member J)
- RHOQ (ras homolog family member Q)
- S1PR2 (sphingosine-1-phosphate receptor 2)
- SPIRE1 (spire type actin nucleation factor 1)
- SPIRE2 (spire type actin nucleation factor 2)
- SPTBN1 (spectrin beta, non-erythrocytic 1)
- SRF (serum response factor)
- TAOK2 (TAO kinase 2)
- TBCK (TBC1 domain containing kinase)
- TNIK (TRAF2 and NCK interacting kinase)
- VIL1 (villin 1)
- XIRP1 (xin actin binding repeat containing 1)
- XIRP2 (xin actin binding repeat containing 2)

Genes annotated directly: involved in, IEA; IBA (5):
WASF2, WASF3, PARVA, PARVG, CAPZB

Genes annotated directly: involved in, IBA (42):
- ACAP1 (ArfGAP with coiled-coil, ankyrin repeat and PH domains 1)
- ACTN1 (actinin alpha 1)
- ACTN2 (actinin alpha 2)
- ACTN3 (actinin alpha 3)
- ACTN4 (actinin alpha 4)
- AMOT (angiomotin)
- AMOTL1 (angiomotin like 1)
- AMOTL2 (angiomotin like 2)
- ARHGEF10 (Rho guanine nucleotide exchange factor 10)
- ARHGEF10L (Rho guanine nucleotide exchange factor 10 like)
- ARHGEF17 (Rho guanine nucleotide exchange factor 17)
- CAPZA1 (capping actin protein of muscle Z-line subunit alpha 1)
- CAPZA2 (capping actin protein of muscle Z-line subunit alpha 2)
- DLC1 (DLC1 Rho GTPase activating protein)
- EHBP1L1 (EH domain binding protein 1 like 1)
- FHL3 (four and a half LIM domains 3)
- KCTD11 (potassium channel tetramerization domain containing 11)
- LDB3 (LIM domain binding 3)
- LIMK1 (LIM domain kinase 1)
- LIMK2 (LIM domain kinase 2)
- LOC101905117 (cysteine-rich protein 1-like)
- MICAL1 (microtubule associated monooxygenase, calponin and LIM domain containing 1)
- MICAL2 (microtubule associated monooxygenase, calponin and LIM domain containing 2)
- MICAL3 (microtubule associated monooxygenase, calponin and LIM domain containing 3)
- MICALL1 (MICAL like 1)
- OPHN1 (oligophrenin 1)
- PDLIM1 (PDZ and LIM domain 1)
- PDLIM2 (PDZ and LIM domain 2)
- PDLIM3 (PDZ and LIM domain 3)
- PDLIM7 (PDZ and LIM domain 7)
- PHACTR3 (phosphatase and actin regulator 3)
- SIPA1L1 (signal induced proliferation associated 1 like 1)
- SMTN (smoothelin)
- SMTNL2 (smoothelin like 2)
- SPECC1L (sperm antigen with calponin homology and coiled-coil domains 1 like)
- SPTB (spectrin beta, erythrocytic)
- SPTBN4 (spectrin beta, non-erythrocytic 4)
- SSH3 (slingshot protein phosphatase 3)
- STARD13 (StAR related lipid transfer domain containing 13)
- STARD8 (StAR related lipid transfer domain containing 8)
- THSD7B (thrombospondin type 1 domain containing 7B)
- TLN2 (talin 2)

Genes annotated directly: involved in, ISS (8):
- ASB2 (ankyrin repeat and SOCS box containing 2)
- PKP3 (plakophilin 3)
- ATP2C1 (ATPase secretory pathway Ca2+ transporting 1)
- DTNBP1 (dystrobrevin binding protein 1)
- CXADR (CXADR Ig-like cell adhesion molecule)
- FSCN2 (fascin actin-bundling protein 2, retinal)
- PAK1 (p21 (RAC1) activated kinase 1)
- KIT (KIT proto-oncogene, receptor tyrosine kinase)

Further genes annotated to more specific terms (195):
MYH14, RFLNB, TMOD1, NCKAP1L, LMOD2, MYOM2, TTC17, SIX4, NEURL2, TMOD4, MYL12A, MYOZ1, TMOD2, PACSIN1, ADPRHL1, COBL, ARHGAP25, WDR1, TCAP, RHOH, AQP2, FSCN1, VILL, ACTL8, PPP1R9B,
LIMCH1, RND2, A0A3Q1LTD7, TNNT2, FSCN3, ZYX, SHROOM2, RHOC, ARPC2, MYOZ2, ARHGEF2, RAC1, PLS3, ELMO2, WIPF3, KASH5, ARPC5, NLRP5, ILK, ARHGAP36, PLS1, CUL3, RHOV, TNFAIP1, WHAMM,
GHRL, TPM1, ARPC3, EPB41L1, TMOD3, MYO1D, EPS8, TMSB10, SRC, SH3BP1, SWAP70, KCNC3, A0ABI0NK72, ITGB5, RTKN, ARPC1A, EPB41, ARHGAP12, ACTA1, EPB41L2, MYO1A, CAPG, EPB41L5, RHOF, ARPC5L,
F11R, DBNL, KRT8, A0AAF6YHR7, CNN2, MAD2L2, BLOC1S6, CGNL1, ACTBL2, SVIL, PDGFRB, SCIN, ACTR3B, MYPN, ACTR3, CNN3, DSTN, LOC515823, GAS2L2, TRPV3, BAIAP2L1, ESPN, LIMD2, A0ABI0P544, AIF1,
BAIAP2L2, CORO2B, CATIP, CSRP3, GAS2L1, CDC42, MYOM1, KPTN, MYO1F, SRCIN1, ERMN, AQP1, CAPN3, WASHC1, CSRP1, ACTC1, WASHC3, EZR, MYO5C, LIMA1, ESPNL, A0ABI0P1U5, MSRB1, FAM171A1, CORO2A,
RND1, BBS5, TNNT1, TAGLN2, ACTG1, A0A3Q1LKJ1, CAP1, ACTR2, RHOBTB2, WASL, EPB41L4B, MYO6, ARHGAP35, CFLAR, CFL1, CDC42BPB, ARPC1B, PROX1, MYO7A, EPB41L3, DNM2, ARPC4, INPPL1, MYO18A, TWF1,
ELMO3, CFL2, RHOD, TNNT3, TMSB4, HCLS1, KCTD13, CDC42BPG, LUZP1, RHOB, TPM2, ARHGAP6, RAB13, RAC2, BCAR1, MISP, MYO1C, MARCKSL1, CSRP2, RHOBTB1, OOEP, RFLNA, CNN1, ANG, BAIAP2,
FLII, KRT19, LCP1, WAS, MARCKS, RHOU, EFHD2, ACTB, LLGL1, NEBL, TAGLN3, IQGAP2, JMY, TPM3, ACTA2, ARF6, EMP2, VASP, MNMIP1, ALKBH4

GO term: actin cytoskeleton organization
A process that is carried out at the cellular level which results in the assembly, arrangement of constituent parts, or disassembly of cytoskeletal structures comprising actin filaments and their associated proteins.
Identifier: GO:0030036
Synonyms: actin cytoskeleton organisation
Parent terms: is a cytoskeleton organization; is a actin filament-based process
Child terms with annotated genes: actin filament organization (164); cortical actin cytoskeleton organization (19); establishment or maintenance of actin cytoskeleton polarity (3); actomyosin structure organization (65); myosin filament organization (1); postsynaptic actin cytoskeleton organization (7); presynaptic actin cytoskeleton organization (2)
